FRG2 (Homo sapiens): relations recorded in curated interaction databases

FRG2 interacts with API5 (IntAct/BioGRID) [PMID 30021884].